# ZSCAN25 (zinc finger and SCAN domain containing 25)

Organism: Homo sapiens
Source: ChEA3 tissue library, breast
Content: genes co-expressed with the factor in samples of this tissue

Co-expressed genes (300):
MRPS17P1 VN1R80P MACROD2 RP11-364M6.1 PLA2G4D NPFFR2 SCN2B DDX50P1 RHBG RP11-586D19.1 FGF22 RILPL2 OR7A11P RSPH10B PRDM16 TACR2 CLEC16A SH2D6 RP11-231P20.2 RP4-673D20.3 HRK CDRT15 SLC22A25 DNAJC18 AC156455.2
DNAH17 RP11-814E24.3 RP4-756H11.4 BSN RP11-1166P10.6 SRRM4 ZNF774 ACTR3C GHRHR KCNE1 STOML1 TRBV7-2 ANAPC1P1 ZNF487 WDR87 LCN8 CA14 FGD2 LUZP2 ZNF620 HMGB1P8 CIBAR1P2 SIGLEC20P ZNF490 UBXN2A
FAM153CP AC027612.4 GK2 TMEM236 SLC6A2 KASH5 SPATA31C1 ZNF584 ISM2 MAFA TYW5 NME9 MYBPC3 PRKCE MTND5P3 BCL2L14 KCNJ14 TRBC1 TSSK4 OR7A10 FKBP4P7 ATP1A4 RP11-340I6.5 RSPH10B2 RP11-374M1.10
DBX1 SDAD1P2 PAICSP2 TLCD3B ZNF429 ERVW-2 ASMT RPL17P35 ZNF674 CFL1P8 RP11-320P11.1 FSHR MTCO1P14 CTD-2021A8.2 SLC7A15P LYZL6 LRRC49 MTCO1P25 CCDC63 ACTL7A CCNB3P1 SLX9P3 OR2AG2 CYCSP40 SLC22A11
TCEANC2 RP11-597A11.3 JPH3 TBX4 ZNF713 GARIN3 FAM221B MYO5BP1 LETM1P2 ZNF813 MYO5BP3 TRPV5 ZPBP KIR3DX1 FAM153B RP11-767C4.1 OR5F2P RP11-144M17.1 SLC6A18 OR8D2 RPL3P1 KRT3 CYP11B2 CYP20A1 TMEM116
TMEM38A HTR1A MPPED2 OR13J1 PPP2R2B MYO1H RP6-29D12.2 RP11-160N1.8 CHCHD4P5 TRBV11-3 ZNF563 RPL36AP33 OR2J3 TRBV7-1 GPR82 MTHFD2P6 PPY RP11-139E19.2 C20orf202 AC005281.1 RPL23AP83 KRTAP9-12P IZUMO1 VPS53 GPHB5
RP11-136I13.1 CACNA1G RP11-566K19.8 GEMIN8P3 PEX5L PPP1R26P3 KCNV2 REM2 PHOX2A RP11-643N23.2 SLC35G6 TAS2R41 OR51V1 HIC2 RP1-34L19.1 SUB1P4 FKBP4P8 NBPF22P IL27 KRTAP12-4 RPL26P35 SLC5A11 USP6 RP11-575C1.1 CLIC4P3
AC114783.1 RP11-343C2.10 KCNA4 PITX3 SLC66A2P1 KIR2DS4 ABCC12 CA5A PRM3 RP11-861L17.2 AC084290.2 WBP1LP11 PCSK7 OR10H5 EQTN RP11-497H16.7 RP11-791G16.2 RP5-1014O16.1 RP11-63N3.2 AC006326.3 RP11-158C21.2 AC062016.1 AC005033.6 RP11-12D5.3 TSEN15P3
OR10B1P KRT18P14 RP11-113D6.3 SNRPGP16 MTND4P8 RP11-188P8.3 CD300C FBP2 FTLP16 PEBP1P3 RP11-457P14.6 IGHV3OR16-12 GLRA4 TRBV10-3 AC016696.1 SYF2P1 RPL30P6 RP11-707E21.1 NODAL SOX21 PRSS3P5 MTND1P31 PKP4P1 CNN2P1 OR51A5P
RP11-788A1.1 CTBP2P3 IGHV3-54 RP11-347H15.6 AC073465.2 TOMM22P3 OR10X1 OR52L1 OTP RP11-388E23.3 RP1-209B5.2 NOS1 RP11-646I6.3 MYO5BP2 CTD-3073N11.7 DEFT1P IGKV3-34 IGKV3D-34 RPL12P40 RP11-758I14.2 OR6L1P IFNA5 SDHCP1 AC000362.1 RP11-715L17.1
NYNRIN OR5M3 RPL12P45 BRDT RP1-144C9.2 TRGV5P YPEL1 ZACNP1 RP11-275A14.1 GNAI2P2 RPL6P2 RP4-620E11.5 MAGEB10 CTD-2026D23.1 AP4S1 MVB12B AL356806.3 KRTAP10-12 OR7E97P FAM25BP OR8A1 EGLN1P1 CDH16 SLC29A4P1 ERN2
PPP1R26P5 MSANTD1 HMGN2P21 RP11-535I24.2 RP11-368M16.6 PKNOX1 NAP1L4P2 ZNF780B AC213203.1 GSTM2P1 RP11-466G12.2 SOX3 RP11-350E12.5 AC005255.6 SLC26A11 SNX18P5 H1-7 RP11-235E17.2 RPL23AP72 TEX44 OR6C75 TSEN2P1 MAGEA13P MTND2P25 HDIP1
